Organism: Homo sapiens
Source: Harmonizome dataset COSMIC Cell Line Gene CNV Profiles
Set type: cell line
Association: gene-cell line associations by copy number variation of gene across cell lines
Measurement: copy number variation by microarray

Low copy number (20):
NMUR2, LINC00607, ACVR2A, FUT8, FUT8-AS1, TBL1XR1, MIR4708, MAX, LOC100506321, TANGO6, CDKAL1, LCE1E, CDH1, GOLGA8CP, HERC2P7, GOLGA6L6, POTEB, NF1P2, NBEAP1, HERC2P3

Gene set: COR-L95
disease: carcinoma, small cell (Cell Line Ontology, CLO_0002595)
